# detection of light stimulus

Organism: Mus musculus
Source: Gene Ontology annotations
Aspect: biological process
Evidence codes: IDA direct assay; IGI genetic interaction; IMP mutant phenotype

The series of events in which a light stimulus (in the form of photons) is received and converted into a molecular signal.

Genes annotated directly (4):
- Gnat1 (G protein subunit alpha transducin 1): acts upstream of or within, IDA PMID:19815523; IGI with Gnat2 PMID:19815523; IMP PMID:19815523
- Gnat2 (G protein subunit alpha transducin 2): acts upstream of or within, IDA PMID:19815523; IGI with Gnat1 PMID:19815523; IMP PMID:19815523
- Rho (rhodopsin): acts upstream of or within, IMP PMID:11747369
- Pde6b (phosphodiesterase 6B, cGMP, rod receptor, beta polypeptide): acts upstream of or within, IMP PMID:11747369

Further genes annotated to more specific terms (56):
Sema5b, Prcd, Pde6c, Rgs9bp, Rom1, Rgr, Tulp1, Best1, Gnb3, Prph2, Aipl1, Ccdc66, Opn1mw, Atp8a2, Cabp1, Cacna2d4, Arrb1, Rcvrn, Asic2, Cep250, Cacnb4, Gucy2f, Rpe65, Cngb1, Gnat3,
Lrit1, Opn3, Gpr88, Opn1sw, Sema5a, Gja10, Cacna1f, Cabp2, Rrh, Rbp4, Gngt1, Grm6, Opn4, Gnb1, Slc24a2, Cabp4, Guca1a, Rgs9, Crb1, Irx6, Slc24a4, Cabp5, Fech, Opn5, Gpr52,
Pcp2, Reep6, Pcare, Pde6d, Guca1b, Cds2

Identifier: GO:0009583
Synonyms: detection of light
Parent terms: is a response to light stimulus; is a detection of external stimulus; is a detection of abiotic stimulus
Child terms with annotated genes: phototransduction (35); detection of visible light (20); detection of UV (2); light absorption (3); detection of light stimulus involved in sensory perception (26)
